# HTZ1

Organism: Saccharomyces cerevisiae
Source: YeastEnrichr library PPI Hubs BioGRID 2018
Set type: interaction partners of the named gene

Genes (107):
- ABF2 (DNA-binding protein ABF2)
- ACT1 (actin)
- AFG2 (AAA family ATPase AFG2)
- ARP4 (Arp4p)
- ARP6 (Arp6p)
- ASC1 (40S ribosomal protein RACK1 ASC1)
- ASF1 (nucleosome assembly factor ASF1)
- BDF1 (chromatin-binding protein BDF1)
- BFR1 (Bfr1p)
- BRX1 (ribosome biogenesis protein BRX1)
- BUR6 (negative cofactor 2 transcription regulator complex subunit BUR6)
- CHK1 (serine/threonine protein kinase CHK1)
- CHZ1 (Chz1p)
- CIC1 (Cic1p)
- CMR1 (Cmr1p)
- COX20 (Cox20p)
- CRN1 (coronin)
- CTK1 (cyclin-dependent serine/threonine protein kinase CTK1)
- DBF2 (serine/threonine-protein kinase DBF2)
- DEF1 (DNA damage-responsive RNA polymerase-degradation factor DEF1)
- DPB4 (DNA polymerase epsilon noncatalytic subunit)
- ELP3 (Elongator subunit ELP3)
- EPL1 (Epl1p)
- ERB1 (ribosome biogenesis protein ERB1)
- ERV25 (Erv25p)
- ESA1 (NuA4 histone acetyltransferase complex catalytic subunit ESA1)
- FPR1 (peptidylprolyl isomerase FPR1)
- FPR3 (peptidylprolyl isomerase FPR3)
- FPR4 (peptidylprolyl isomerase FPR4)
- GCN5 (histone acetyltransferase GCN5)
- GIS2 (mRNA-binding translational activator GIS2)
- GUS1 (glutamate--tRNA ligase GUS1)
- HDA1 (histone deacetylase HDA1)
- HHF1 (histone H4)
- HHF2 (histone H4)
- HHO1 (histone H1)
- HHT1 (histone H3)
- HHT2 (histone H3)
- HMO1 (Hmo1p)
- HSC82 (Hsp90 family chaperone HSC82)
- HSP82 (Hsp90 family chaperone HSP82)
- HTA1 (histone H2A)
- HTA2 (histone H2A)
- HTB1 (histone H2B)
- HTB2 (histone H2B)
- HTL1 (Htl1p)
- HTZ1 (histone H2AZ)
- IES4 (Ies4p)
- IOC2 (Ioc2p)
- ISW1 (chromatin-remodeling ATPase ISW1)
- KAP114 (karyopherin KAP114)
- KAP123 (karyopherin KAP123)
- KIN28 (TFIIH complex serine/threonine-protein kinase subunit KIN28)
- MLP2 (Mlp2p)
- MPS3 (Mps3p)
- MPT5 (Mpt5p)
- NAB2 (mRNA-binding protein NAB2)
- NAP1 (histone chaperone NAP1)
- NET1 (Net1p)
- NHP6A (high-mobility group nucleosome-binding protein)
- ORC1 (origin recognition complex subunit 1)
- PDE2 (3',5'-cyclic-nucleotide phosphodiesterase PDE2)
- PRP43 (DEAH-box ATP-dependent RNA helicase PRP43)
- PSH1 (ubiquitin-protein ligase PSH1)
- RAD16 (DNA repair protein RAD16)
- RFA1 (replication factor A subunit protein RFA1)
- RIF1 (DNA-binding protein RIF1)
- RLP7 (Rlp7p)
- RPF2 (rRNA-binding ribosome biosynthesis protein RPF2)
- RTT102 (Rtt102p)
- RVB1 (RuvB family ATP-dependent DNA helicase pontin)
- RVB2 (RuvB family ATP-dependent DNA helicase reptin)
- SAM50 (SAM complex subunit SAM50)
- SAS2 (histone acetyltransferase)
- SAS3 (histone acetyltransferase)
- SLF1 (Slf1p)
- SMT3 (SUMO family protein SMT3)
- SNU13 (RNA binding protein SNU13)
- SPB4 (ATP-dependent RNA helicase SPB4)
- SPT10 (Spt10p)
- SPT15 (TATA-binding protein)
- SPT16 (chromatin-remodeling protein SPT16)
- SPT21 (Spt21p)
- SRM1 (Ran guanyl-nucleotide exchange factor)
- SRO9 (Sro9p)
- SRP40 (Srp40p)
- SSB1 (Hsp70 family ATPase SSB1)
- SSB2 (Hsp70 family ATPase SSB2)
- STM1 (Stm1p)
- SWC3 (Swc3p)
- SWC4 (Swc4p)
- SWC5 (Swc5p)
- SWC7 (Swc7p)
- SWR1 (chromatin-remodeling protein SWR1)
- TAF10 (Taf10p)
- TAF9 (chromatin modification protein)
- TFA1 (transcription factor TFIIE subunit TFA1)
- TIF4631 (translation initiation factor eIF4G)
- TOP2 (DNA topoisomerase 2)
- TRA1 (histone acetyltransferase TRA1)
- ULP2 (SUMO protease ULP2)
- VPS71 (Vps71p)
- VPS72 (Vps72p)
- YAF9 (YEATS domain-containing protein YAF9)
- YDR514C (uncharacterized protein)
- YOL075C (uncharacterized protein)
- YTA7 (chromatin segregase YTA7)
